Organism: Macaca mulatta
Source: Gene Ontology annotations
Aspect: biological process
Evidence codes: IEA electronic annotation; ISS sequence or structural similarity

Genes annotated directly (3):
- ATF2 (activating transcription factor 2): involved in, IEA
- ATP8A2 (ATPase phospholipid transporting 8A2): involved in, IEA
- SOD1 (superoxide dismutase 1): involved in, ISS

GO term: neurofilament cytoskeleton organization
A process that is carried out at the cellular level which results in the assembly, arrangement of constituent parts, or disassembly of cytoskeletal structures comprising neurofilaments and their associated proteins.
Identifier: GO:0060052
Synonyms: neurofilament cytoskeleton organisation
Parent terms: is a intermediate filament cytoskeleton organization
